Organism: Macaca mulatta
Source: Gene Ontology annotations
Aspect: molecular function
Evidence codes: IEA electronic annotation

Genes annotated directly (2):
- ADH5 (alcohol dehydrogenase 5 (class III), chi polypeptide): enables, IEA
- ALDH3A2: enables, IEA

GO term: long-chain fatty aldehyde dehydrogenase (NAD+) activity
Catalysis of the reaction: a long-chain fatty aldehyde + H2O + NAD+ = a long-chain fatty acid + 2 H+ + NADH.
Identifier: GO:0050061
Synonyms: long-chain-aldehyde dehydrogenase activity
Parent terms: is a fatty aldehyde dehydrogenase (NAD+) activity
